Pan–T-cell, Skin, Melanoma
Homo sapiens, CellMarker 2.0

Papers: Role of Tumor-Infiltrating B Cells in Clinical Outcome of Patients with Melanoma Treated With Dabrafenib Plus Trametinib. Clinical cancer research : an official journal of the American Association for 2021 (PMID 34108180)
Tissue: Skin
Condition: Melanoma

Marker genes (2):
- CD19 (CD19 molecule): experiment (PMID 34108180)
- CD3: experiment (PMID 34108180)
